Galloway-Mowat syndrome 8
Xenopus tropicalis, Alliance of Genome Resources disease annotations

A Galloway-Mowat syndrome characterized by impaired psychomotor development, poor overall growth with microcephaly, and early-onset progressive nephrotic syndrome associated with focal segmental glomerulosclerosis on renal biopsy that has material basis in homozygous mutation in the NUP133 gene on chromosome 1q42.

Identifier: DOID:0061291
Synonyms: GAMOS8
Parent terms: is a autosomal recessive disease; is a Galloway-Mowat syndrome
Evidence codes: IEA electronic annotation

Associated genes (1):
- nup133 (nucleoporin 133kDa): implicated via orthology, IEA based on NUP133 (Hsa)
